Organism: Homo sapiens
Source: Enrichr library lncHUB lncRNA Co-Expression
Set type: genes whose expression correlates most with the named gene across public RNA-seq samples
Resource: https://amp.pharm.mssm.edu/lnchub/

Genes (100):
- ABCD1 (ATP binding cassette subfamily D member 1)
- ACOT7 (acyl-CoA thioesterase 7)
- ADCK1 (aarF domain containing kinase 1)
- AK6 (adenylate kinase 6)
- AKAIN1 (A-kinase anchor inhibitor 1)
- ALG1 (ALG1 chitobiosyldiphosphodolichol beta-mannosyltransferase)
- ALG14 (ALG14 UDP-N-acetylglucosaminyltransferase subunit)
- AMHR2 (anti-Mullerian hormone receptor type 2)
- AP5S1 (adaptor related protein complex 5 subunit sigma 1)
- ATOX1 (antioxidant 1 copper chaperone)
- ATP5MK (ATP synthase membrane subunit k)
- BNIP1 (BCL2 interacting protein 1)
- BOLA3 (bolA family member 3)
- C16orf95 (chromosome 16 open reading frame 95)
- CBLL2 (Cbl proto-oncogene like 2)
- CCDC134 (coiled-coil domain containing 134)
- CCDC175 (coiled-coil domain containing 175)
- CHCHD4 (coiled-coil-helix-coiled-coil-helix domain containing 4)
- COX17 (cytochrome c oxidase copper chaperone COX17)
- COX4I1 (cytochrome c oxidase subunit 4I1)
- COX6A1 (cytochrome c oxidase subunit 6A1)
- CTSA (cathepsin A)
- CXorf58 (chromosome X open reading frame 58)
- CYB5B (cytochrome b5 type B)
- CYC1 (cytochrome c1)
- DDX28 (DEAD-box helicase 28)
- DNAJC30 (DnaJ heat shock protein family (Hsp40) member C30)
- EEF2KMT (eukaryotic elongation factor 2 lysine methyltransferase)
- FAM174C (family with sequence similarity 174 member C)
- FAM185A (family with sequence similarity 185 member A)
- FDXR (ferredoxin reductase)
- FXN (frataxin)
- GOT2 (glutamic-oxaloacetic transaminase 2)
- GRPEL1 (GrpE like 1, mitochondrial)
- HACL2 (2-hydroxyacyl-CoA lyase 2)
- HDAC8 (histone deacetylase 8)
- HSPA1L (heat shock protein family A (Hsp70) member 1 like)
- IDH3G (isocitrate dehydrogenase (NAD(+)) 3 non-catalytic subunit gamma)
- KGD4 (alpha-ketoglutarate dehydrogenase subunit 4)
- LEFTY1 (left-right determination factor 1)
- LONP1 (lon peptidase 1, mitochondrial)
- MCRIP2 (MAPK regulated corepressor interacting protein 2)
- MCTS1 (MCTS1 re-initiation and release factor)
- MDH2 (malate dehydrogenase 2)
- MICOS13 (mitochondrial contact site and cristae organizing system subunit 13)
- MPV17L2 (MPV17 mitochondrial inner membrane protein like 2)
- MRPL22 (mitochondrial ribosomal protein L22)
- MRPL34 (mitochondrial ribosomal protein L34)
- MRPS33 (mitochondrial ribosomal protein S33)
- NAGPA (N-acetylglucosamine-1-phosphodiester alpha-N-acetylglucosaminidase)
- NCLN (nicalin)
- NDUFA12 (NADH:ubiquinone oxidoreductase subunit A12)
- NDUFA8 (NADH:ubiquinone oxidoreductase subunit A8)
- NDUFAF2 (NADH:ubiquinone oxidoreductase complex assembly factor 2)
- NDUFC1 (NADH:ubiquinone oxidoreductase subunit C1)
- NOP16 (NOP16 nucleolar protein)
- NUDT7 (nudix hydrolase 7)
- OR12D3 (olfactory receptor family 12 subfamily D member 3)
- OR2B3 (olfactory receptor family 2 subfamily B member 3)
- OR2W1 (olfactory receptor family 2 subfamily W member 1)
- OR5AC2 (olfactory receptor family 5 subfamily AC member 2)
- OR6M1 (olfactory receptor family 6 subfamily M member 1)
- PAM16 (presequence translocase associated motor 16)
- PARVB (parvin beta)
- PDZD11 (PDZ domain containing 11)
- PET117 (PET117 cytochrome c oxidase chaperone)
- PGP (phosphoglycolate phosphatase)
- PIGP (phosphatidylinositol glycan anchor biosynthesis class P)
- PPIAL4A (peptidylprolyl isomerase A like 4A)
- PPIAL4C (peptidylprolyl isomerase A like 4C)
- PPIAL4F (peptidylprolyl isomerase A like 4F)
- PPIAL4G (peptidylprolyl isomerase A like 4G)
- PTRH1 (peptidyl-tRNA hydrolase 1 homolog)
- RNF113A (ring finger protein 113A)
- RPL26L1 (ribosomal protein L26 like 1)
- SETD9 (SET domain containing 9)
- SFXN4 (sideroflexin 4)
- SHLD1 (shieldin complex subunit 1)
- SIMC1 (SUMO interacting motifs containing 1)
- SLC38A8 (solute carrier family 38 member 8)
- SLC39A3 (solute carrier family 39 member 3)
- SPMIP10 (sperm microtubule inner protein 10)
- SRA1 (steroid receptor RNA activator 1)
- SRRM3 (serine/arginine repetitive matrix 3)
- STAR (steroidogenic acute regulatory protein)
- TAF9 (TATA-box binding protein associated factor 9)
- TFB1M (transcription factor B1, mitochondrial)
- TIMM8A (translocase of inner mitochondrial membrane 8A)
- TIPIN (TIMELESS interacting protein)
- TMEM120A (transmembrane protein 120A)
- TMEM208 (transmembrane protein 208)
- TMEM60 (transmembrane protein 60)
- TMEM70 (transmembrane protein 70)
- TOMM20L (translocase of outer mitochondrial membrane 20 like)
- TRAPPC2L (trafficking protein particle complex subunit 2L)
- UQCC5 (ubiquinol-cytochrome c reductase complex assembly factor 5)
- UQCRQ (ubiquinol-cytochrome c reductase complex III subunit VII)
- URAD (ureidoimidazoline (2-oxo-4-hydroxy-4-carboxy-5-) decarboxylase)
- WASHC3 (WASH complex subunit 3)
- ZFAND2A (zinc finger AN1-type containing 2A)

Set: LINC01892
